# dolichol phosphate mannose biosynthetic process

Organism: Xenopus tropicalis
Source: Gene Ontology annotations
Aspect: biological process
Evidence codes: IBA biological aspect of ancestor; IEA electronic annotation

The chemical reactions and pathways resulting in the formation of dolichol phosphate mannose.

Genes annotated directly (1):
- dpm2 (dolichyl-phosphate mannosyltransferase polypeptide 2, regulatory subunit): acts upstream of or within, IEA | involved in, IBA

Identifier: GO:0180047
Synonyms: Dol-P-Man biosynthesis; dolichol phosphate mannose biosynthesis; dolichol-P-mannose biosynthesis
Parent terms: is a phospholipid biosynthetic process; is a glycolipid biosynthetic process; is a terpenoid biosynthetic process
